# TOLAZAMIDE

Organism: Homo sapiens
Source: Harmonizome dataset DGIdb Drug Targets 2026
Set type: drug
Association: protein-drug associations by data aggregation and curation
Measurement: association by data aggregation

Genes (7):
- KCNJ1 (potassium inwardly rectifying channel subfamily J member 1)
- KCNJ10 (potassium inwardly rectifying channel subfamily J member 10)
- ABCC8 (ATP binding cassette subfamily C member 8)
- KCNJ11 (potassium inwardly rectifying channel subfamily J member 11)
- G6PD (glucose-6-phosphate dehydrogenase)
- KDM4A (lysine demethylase 4A)
- EHMT2 (euchromatic histone lysine methyltransferase 2)

Link: https://dgidb.org/results?searchType=drug&searchTerms=TOLAZAMIDE
